Organism: Dictyostelium discoideum
Source: Gene Ontology annotations
Aspect: biological process
Evidence codes: IBA biological aspect of ancestor; IEA electronic annotation; ISS sequence or structural similarity

Genes annotated directly (5):
- adrm1-1 (adhesion regulating molecule family protein): involved in, ISS
- adrm1-2 (adhesion regulating molecule family protein): involved in, ISS
- leo1 (RNA polymerase II complex component): involved in, IEA; IBA
- tcea1: acts upstream of or within, ISS | involved in, IBA
- elof1 (elongation factor 1): acts upstream of or within, ISS | involved in, IBA

Genes annotated directly: involved in, IEA (4):
- DDB_G0289573 (hypothetical protein)
- cdc73 (RNA polymerase II complex component)
- DDB_G0269992 (hypothetical protein)
- paf1 (RNA polymerase II-associated factor 1)

Genes annotated directly: involved in, IBA (5):
ctr9 DDB_G0284241 spt4 spt5 spt6

Further genes annotated to more specific terms (2):
- rpb9 (RNA polymerase II core subunit)
- spt16 (FACT complex subunit SPT16)

GO term: transcription elongation by RNA polymerase II
The extension of an RNA molecule after transcription pausing and promoter clearance at an RNA polymerase II promoter by the addition of ribonucleotides catalyzed by RNA polymerase II.
Identifier: GO:0006368
Synonyms: RNA elongation from Pol II promoter; transcription elongation by RNA polymerase II promoter; transcription elongation from RNA polymerase II promoter
Parent terms: is a DNA-templated transcription elongation; part of transcription by RNA polymerase II
Child terms with annotated genes: maintenance of transcriptional fidelity during transcription elongation by RNA polymerase II (1); transcription elongation-coupled chromatin remodeling (3)
